GO term: oligodendrocyte progenitor proliferation
Species: Danio rerio
Database: Gene Ontology annotations
Description: The multiplication or reproduction of oligodendrocyte progenitor cells by cell division, resulting in the expansion of their population. Oligodendrocyte progenitors give rise to oligodendrocytes, which form the insulating myelin sheath of axons in the central nervous system.
Identifier: GO:0070444
Synonyms: oligodendrocyte precursor proliferation
Parent terms: is a neural precursor cell proliferation; part of gliogenesis
Aspect: biological process
Evidence codes: IMP mutant phenotype

Genes annotated directly (2):
- nf1b (neurofibromin 1b): acts upstream of or within, IMP PMID:20858602
- shha (sonic hedgehog signaling molecule a): acts upstream of or within, IMP PMID:23345245
